Polyadenylate-binding protein 1 (PABPC1)
Therapeutic Target Database, clinical trial target

Gene: PABPC1
Synonyms: PABP-1; Poly(A)-binding protein 1
Function: Binds the poly(A) tail of mRNA, including that of its own transcript, and regulates processes of mRNA metabolism such as pre-mRNA splicing and mRNA stability. Its function in translational initiation regulation can either be enhanced by PAIP1 or repressed by PAIP2. Can probably bind to cytoplasmic RNA sequences other than poly(A) in vivo. Involved in translationally coupled mRNA turnover. Implicated with other RNA-binding proteins in the cytoplasmic deadenylation/translational and decay interplay of the FOS mRNA mediated by the major coding-region determinant of instability (mCRD) domain. Involved in regulation of nonsense-mediated decay (NMD) of mRNAs containing premature stop codons; for the recognition of premature termination codons (PTC) and initiation of NMD a competitive interaction between UPF1 and PABPC1 with the ribosome-bound release factors is proposed. By binding to long poly(A) tails, may protect them from uridylation by ZCCHC6/ZCCHC11 and hence contribute to mRNA stability.

Drugs by highest clinical status
Phase 1: ATRC-101
